Disease: nephrotic syndrome type 18
Species: Rattus norvegicus
Database: Rat Genome Database disease ontology annotations
Description: A familial nephrotic syndrome that has material basis in by homozygous or compound heterozygous mutation in the NUP133 gene on chromosome 1q42.
Identifier: DOID:0080393
Synonyms: NPHS18
Parent terms: is a autosomal recessive disease; is a familial nephrotic syndrome
Evidence codes: ISO sequence orthology

Genes annotated directly (1):
- Nup133 (nucleoporin 133): ISO from OMIM; ISO from ClinVar PMID:25741868
